# spermidine transmembrane transport

Organism: Gallus gallus
Source: Gene Ontology annotations
Aspect: biological process
Evidence codes: IEA electronic annotation

The process in which spermidine is transported across a membrane.

Genes annotated directly (1):
- DDO (D-aspartate oxidase): involved in, IEA

Identifier: GO:1903711
Parent terms: is a spermidine transport; is a polyamine transmembrane transport
